# abnormal circulating histamine level

Organism: Mus musculus
Source: Mouse Genome Informatics, Mammalian Phenotype annotations of single-gene genotypes

aberrant concentration in the blood of histamine, an amine derived from the decarboxylation of histidine that is involved in local immune responses, in regulating physiological function in the gut, and that acts as a neurotransmitter for the brain, spinal cord, and uterus; histamine is involved in the inflammatory response and has a central role as a mediator of itching

Genes whose perturbation gives this phenotype (1):
- Kit (Kit proto-oncogene receptor tyrosine kinase): Kit<W>/Kit<W-v> PMID:23624557

Further genes annotated to more specific terms (2):
- Rab44 (RAB44, member RAS oncogene family)
- Rabgef1 (RAB guanine nucleotide exchange factor (GEF) 1)

Identifier: MP:0030757
Parent terms: is a abnormal blood homeostasis; is a abnormal histamine level
Child terms with annotated genes: increased circulating histamine level (1); decreased circulating histamine level (1)
